Organism: Homo sapiens
Source: Harmonizome dataset HMDB Metabolites of Enzymes
Set type: metabolite
Association: protein-metabolite associations by manual literature curation
Measurement: association by literature curation

Genes (34):
CETP, P4HB, PNPLA3, APOA5, MOGAT2, APOE, CEL, PNLIP, PNLIPRP1, MOGAT1, PNLIPRP2, PLB1, LPL, DGAT1, APOC3, SLC27A1, APOA4, PNPLA4, LIPC, MOGAT3, CD36, CPT1A, LIPA, DGAT2, LIPF,
MGLL, APOA1, MTTP, LIPE, CPT1B, CPT2, CES1, LIPG, APOB

Set: TG(18:4(6Z,9Z,12Z,15Z)/20:4(5Z,8Z,11Z,14Z)/18:4(6Z,9Z,12Z,15Z))
Link: http://www.hmdb.ca/metabolites/HMDB55471
